# calcium:sodium antiporter activity

Organism: Macaca mulatta
Source: Gene Ontology annotations
Aspect: molecular function
Evidence codes: IBA biological aspect of ancestor; IEA electronic annotation

Enables the transfer of a solute or solutes from one side of a membrane to the other according to the reaction: Ca2+(in) + Na+(out) = Ca2+(out) + Na+(in).

Genes annotated directly (6):
- SLC8A3 (solute carrier family 8 member A3): enables, IBA; IEA
- SLC8A1 (solute carrier family 8 member A1): enables, IEA; IBA
- TMEM65 (transmembrane protein 65): enables, IEA
- SLC8B1 (solute carrier family 8 member B1): enables, IBA; IEA
- SLC8A2 (solute carrier family 8 member A2): enables, IEA; IBA
- SLC24A5 (solute carrier family 24 member 5): enables, IEA

Further genes annotated to more specific terms (4):
SLC24A1, SLC24A2, SLC24A3, SLC24A4

Identifier: GO:0005432
Synonyms: sodium/calcium exchanger
Parent terms: is a sodium ion transmembrane transporter activity; is a calcium:monoatomic cation antiporter activity
Child terms with annotated genes: calcium, potassium:sodium antiporter activity (5); calcium:sodium antiporter activity involved in regulation of cardiac muscle cell membrane potential (1)
